OVCAR-8
Homo sapiens, Enrichr library DepMap WG CRISPR Screens Broad CellLines 2019

Set type: genes whose CRISPR knockout reduces the fitness of a cancer cell line
Resource: https://depmap.org/

Genes (302):
ATP5PB, ATP5MG, DFFB, COA5, POMP, KIF22, ZNF622, SDF2L1, TOMM70, E2F3, FOSL1, BOLA2, CD2BP2, RNASEH2A, DPH1, NBPF6, UCHL5, CTAGE9, UBE2S, TSLIG1, MCRS1, ATMIN, NDUFA5, SLC39A10, SET,
GOLGA8R, ATP5PF, SLC4A5, WWTR1, MRPS2, OGDH, TEFM, PTAR1, COIL, EAPP, ASB6, CHTF18, KIF20A, CPAP, COG6, PSMF1, USP17L5, ZZZ3, GGNBP2, PTCD1, MAP3K7, KDSR, SEPTIN2, NXT1, PRAMEF5,
CYP27B1, HMCES, RBM4, UGCG, H3C11, BCL2L2, CEP68, VPS37C, XRCC1, NAT8, RFC1, CTXN1, RFWD3, USP19, ACLY, DMKN, MRPL23, TMT1A, KCTD10, C3orf38, POLE4, RIF1, NSUN4, GEMIN2, ELMO2,
CYP4F11, PARN, ACSL3, AP1G2, TLK2, SNRPA, NDUFB7, MEX3A, MTERF4, ADAT3, CDC42SE1, MRPL44, DNAJC2, VPS37B, VPS72, ITGAV, USE1, TBP, VAC14, ARHGEF7, SCYL1, MRPL46, POLR1G, PSME2, DNAJC13,
AAAS, NAGLU, C16orf86, DOLPP1, SEPHS1, ARID2, VPS4A, BET1, ELOF1, DHX29, RPUSD4, H2BC18, OGFOD1, ABCG1, HEXIM1, RELA, SSB, LIG1, PSMD9, WDR88, RPL13A, CBLN1, DNAJC19, FSAF1, LARP1,
LIN52, ATAD3B, DDX19B, BTF3, ZGRF1, ENSA, ARMC6, MARCHF9, CCDC144NL, SHLD1, NEMF, DDN, YAP1, BRD8, CIP2A, TUBA4A, GPI, MON2, PRCC, MAP2K7, GOLT1B, MED31, SLC2A1, ADAR, KLHDC8A,
DNMT1, SPTSSA, MATR3, FBXO42, MRPL47, GATAD2A, LINC02875, DPH2, SPTLC2, SREBF1, LSM10, SLC3A2, CEP97, MRPS28, C19orf25, PABIR1, ZC3H13, CMIP, DDX28, PDCD6IP, SLX9, TEAD3, RFFL, CDS2, MRM2,
UTP6, OR7G2, CCDC6, SUPT3H, TIPRL, RSAD1, METTL23, TBL1XR1, BRD2, POLE3, TESK1, ABT1, POTEI, ADAM11, USH1G, HNRNPA0, PTMA, TRIM49C, RBFA, COG7, VPS54, ZNF658, MAPK14, LCN10, C1orf74,
XYLT2, GPHRA, PA2G4, CDK12, RAD1, HNRNPA1L2, PDS5A, DERL2, LEMD2, RRAGA, PNISR, TWF1, NUP58, CTBP2, ASF1B, ZNF335, DSCC1, UBE4B, NSRP1, RPIA, JUN, DNAAF5, RNH1, SCNM1, MRPL1,
EPC2, OSBP, MRPL48, MTG1, TRNP1, CLUH, GOLGA6L6, NDUFS1, GTF2H2, MYO18A, FLII, HCRTR1, UPF3A, LEO1, MEMO1, ARMC5, INO80B, MRPL24, TEAD4, UBIAD1, AHCYL1, ATP5F1A, H2BC10, TMEM127, SLC30A9,
GOLGA6L10, FOXL2, RAD50, ALG8, TRMT10C, EIF3J, USP1, NPIPB5, WDR48, TAF1A, TVP23C, NFYA, MTRF1L, GTPBP10, ATP5MC1, PALB2, CTDNEP1, IDH3A, PGP, NRDC, SMAGP, GABPB1, UBE2C, SGPP1, NME6,
LARP4, BRAT1, POLQ, RBIS, WBP1L, PLEKHN1, ECT2L, TMEM82, TAF12, INTS12, XPR1, TSPAN31, H2AC7, DDI2, MPHOSPH6, GFPT1, MRPL22, AMY2A, LUC7L2, BRIP1, PITRM1, SERF2, NGLY1, ATP1B3, OPA1,
TEPSIN, TRMT61A
